Disease: retinitis pigmentosa 55
Species: Homo sapiens
Database: Alliance of Genome Resources disease annotations
Description: A retinitis pigmentosa that has material basis in mutation in the ARL6 gene on chromosome 3q11.2.
Identifier: DOID:0110370
Synonyms: RP55
Parent terms: is a retinitis pigmentosa
Evidence codes: IAGP association of genotype and phenotype

Associated genes (1):
- ARL6 (ARF like GTPase 6): implicated, IAGP
